# Chromosome 18 trisomy 18q

Organism: Homo sapiens
Source: Enrichr library Rare Diseases AutoRIF ARCHS4 Predictions
Set type: genes associated with a disease
Resource: https://amp.pharm.mssm.edu/geneshot/

Genes (200):
SMG1P3, FCMR, CYTIP, PARP14, PDS5A, KRR1, IL7R, KDM2A, PARP8, LEF1, HAPSTR1, NUP210, GPBP1L1, PIK3CG, VCPIP1, MAP3K2, WIPF1, MORC3, UHMK1, ARHGAP30, WAPL, TPT1, ATXN7, CD6, SMCHD1,
CYTH1, NUP98, TPR, TRIP12, ERBIN, IL16, IKZF3, BIRC6, NCKAP1L, NIN, USP34, PPP1R16B, ATP11B, MBNL3, PTP4A2, RLBP1, TRAV20, TNFAIP8, DDX21, CD28, OGT, PDE3B, AKNA, RASSF5, VCX3B,
CNOT1, RANBP2, PPP4R3A, IRF4, PTPRC, ELK4, MBD2, IQGAP1, B3GNT2, ACTR2, GVINP1, LYST, PRKCH, ZNF207, ITSN2, DOCK8, DOCK11, NUP50, MAP3K1, ZNF318, CARMIL2, CRYBG1, SSH2, NIPBL, NFATC3,
RCVRN, CTD-2207O23.3, WDFY4, RPS6KA3, TAF4B, TCF7, CCDC88C, NUP153, RBL2, SAMD9, DOCK10, CD48, RESF1, JAK3, KLF13, SP140, SMG1P1, MOB1A, CTB-133G6.1, RUNX3, AC013264.1, SLC12A6, USP24, SMG1, LCP1,
PIK3IP1, RNF169, OSBPL3, RNF213, IL21R, TRAV38-2DV8, TAB2, APBB1IP, LY75, USP7, PI16, TMEM131L, MYCBP2, ST6GAL1, SNX29, SEMA4D, JADE2, SP100, GNAT1, HELZ, ZNF267, NLRC5, E2F3P1, CYLD, VCX3A,
BAZ1A, EML4, MBNL1, PCNX1, ITPR2, AFF1, CHD1, TRAPPC10, HIVEP2, PLEKHA2, KAT6A, NR3C1, PARP4, GRAPL, SLC38A1, NOP14, USP25, ATG2B, RIC1, SF3B1, TMC8, SMARCA2, VPS13C, SLC7A6, IKZF2,
ZAP70, P2RY8, BTAF1, UTRN, KIAA0040, OXNAD1, CARD11, ETS1, SPG11, HIPK3, LRRC8C, KDM7A, KDM6A, SPCS3, ARHGAP45, PTBP3, ELF1, TMC6, MAP4K1, STK4, LNPEP, ANKRD44, MYO1G, RASGRP1, AHCTF1,
AKAP13, IMPG1, SP110, HERC1, ASXL2, FNBP1, P2RY10, CDR2, IKZF1, CDC42SE2, GPR174, CEP350, ACTR3, PIK3CD, CD3E, DOCK2, ATM, LRBA, ZBTB44, CDV3, HEATR1, ITK, MALT1, HECA, IFI16
